Organism: Homo sapiens
Source: miEAA, GO Annotations indirect mature

microRNAs (1):
hsa-miR-218-5p

microRNA set: choline kinase activity (GO:0004103)
